Organism: Homo sapiens
Source: Enrichr library DisGeNET
Set type: genes associated with a disease
Resource: https://www.disgenet.org

Genes (9):
PKD2, EGFR, TSC1, VDR, NR5A1, WT1, VEGFA, AFP, EGF

Gene set: Denys-Drash Syndrome
